# regulation of DNA-templated DNA replication (GO:0090329)

Organism: Homo sapiens
Source: miEAA, GO Annotations indirect mature

microRNAs (3):
- hsa-miR-192-5p
- hsa-miR-215-5p
- hsa-miR-193b-3p
